Set: ACTH resistance
Species: Homo sapiens
Database: Enrichr library Rare Diseases AutoRIF ARCHS4 Predictions
Set type: genes associated with a disease
Resource: https://amp.pharm.mssm.edu/geneshot/

Genes (200):
AHCY, ALDH1A2, ALDH3A2, AMDHD1, AMH, AMHR2, AOX1, AS3MT, ATAD3A, ATXN2L, AVPR1A, BAG6, C2CD2, C4B, C7, CAD, CCDC86, CCN3, CCNF, CCT3, CCT5, CCT7, CDC25A, CDC45, CDCA5,
CDK2, CDT1, CHAF1A, CHTF18, CIMIP2B, CLUH, COQ8A, CPSF1, CTNNAL1, CYC1, CYP11A1, CYP11B1, CYP17A1, CYP21A2, DDB1, DDX11, DDX54, DHCR24, DHCR7, DHX37, DUS1L, DVL2, E2F1, EIF3B, EIF4G1,
ELP1, EPHX1, ESPL1, FANCA, FANCI, FASTKD4, FBL, FBXO10, FDPS, FDX1, FDXR, FEN1, FGFR4, FOXM1, FOXO4, FREM2, FUS, GATA4, GCN1, GGA2, GNRHR, GPS1, GRAMD1B, HCFC1, HSD3B2,
HSPA9, HSPD1, ILF3, IMPDH2, INCENP, INHA, IPO4, KCNK3, KHSRP, KIF2C, KIFC1, LDLR, LIG1, LMNB2, LONP1, LYVE1, MAP3K15, MAZ, MC2R, MCM2, MCM3, MCM5, MCM7, MDC1, MDH2,
MGARP, MOV10, MRAP, MRPL37, MRPL4, MRPS2, MTHFD1, MYBBP1A, MYBL2, MYO19, NCAPD2, NCAPD3, NCAPG2, NECAB3, NOC2L, NPLOC4, NR5A1, NRK, NUP188, NUP205, NUP210, OBSL1, PA2G4, PARP1, PEG3,
PFAS, PGAM5, PHB1, PKMYT1, PKN3, PLCXD1, PLK1, POLD1, POM121, POR, PPM1G, PRMT1, PRPF19, PRPF8, PRRC2A, PTBP1, QPRT, RAD54L, RANBP1, RANGAP1, RBBP7, RCC1, RCC2, RDH12, RECQL4,
REEP6, RP11-22B23.1, RPL8, RTEL1, SCAP, SCARB1, SERPINA5, SETD1A, SF3A2, SF3B3, SLC23A2, SLC25A1, SLC25A10, SLC47A1, SLC4A2, SMIM10L2A, SMPD4, SNRPA, SNRPB, SOAT1, SPAG5, SSRP1, ST3GAL4, STAR, STIP1,
SULT2A1, TBX3, TCOF1, TGFBR3, THOP1, TIMELESS, TK1, TM7SF2, TMEM26, TMEM97, TNXA, TOMM40, TONSL, TRAP1, TRIM28, TRMU, TUFM, URB1, VARS1, WDR5, WDR62, WDR90, XPO5, ZMYND19, ZNF275
